Organism: Homo sapiens
Source: miEAA, GO Annotations indirect mature

microRNAs (108):
hsa-miR-4524a-3p hsa-miR-484 hsa-miR-181a-5p hsa-miR-100-5p hsa-miR-3160-5p hsa-miR-6760-5p hsa-miR-5189-5p hsa-miR-1281 hsa-miR-4435 hsa-miR-132-5p hsa-miR-543 hsa-miR-6731-5p hsa-miR-6851-5p hsa-miR-6832-5p hsa-miR-8085 hsa-miR-6870-5p hsa-miR-5187-3p hsa-miR-548at-5p hsa-miR-4685-5p hsa-miR-4434 hsa-miR-3150b-3p hsa-miR-588 hsa-miR-615-5p hsa-miR-6795-3p hsa-miR-4755-3p
hsa-miR-4710 hsa-miR-25-3p hsa-miR-10a-5p hsa-miR-6127 hsa-miR-548s hsa-miR-6823-5p hsa-miR-6825-5p hsa-miR-6794-5p hsa-miR-3180-5p hsa-miR-6858-5p hsa-miR-6826-3p hsa-miR-4781-3p hsa-miR-6798-5p hsa-miR-7106-5p hsa-miR-2681-3p hsa-miR-3187-3p hsa-miR-5703 hsa-miR-149-3p hsa-miR-7113-5p hsa-miR-6133 hsa-miR-574-5p hsa-miR-1249-5p hsa-miR-3179 hsa-miR-4716-3p hsa-miR-4778-3p
hsa-miR-6886-3p hsa-miR-6743-5p hsa-miR-411-5p hsa-miR-4728-5p hsa-miR-6785-5p hsa-miR-4723-5p hsa-miR-6129 hsa-miR-6875-3p hsa-miR-511-3p hsa-miR-7855-5p hsa-miR-3689d hsa-miR-7109-3p hsa-miR-520a-5p hsa-miR-7704 hsa-miR-7111-5p hsa-miR-129-2-3p hsa-miR-378a-3p hsa-miR-9-3p hsa-miR-4272 hsa-miR-5580-3p hsa-miR-6130 hsa-miR-4714-3p hsa-miR-4701-5p hsa-miR-4510 hsa-miR-382-3p
hsa-miR-5698 hsa-miR-4716-5p hsa-miR-6883-5p hsa-miR-525-5p hsa-miR-6867-5p hsa-miR-6837-5p hsa-miR-6770-5p hsa-miR-21-5p hsa-miR-627-3p hsa-miR-4689 hsa-miR-6134 hsa-miR-4688 hsa-miR-129-1-3p hsa-miR-6890-5p hsa-miR-4784 hsa-miR-15b-3p hsa-miR-181b-5p hsa-miR-765 hsa-miR-3913-3p hsa-miR-181c-5p hsa-miR-3155b hsa-miR-4711-3p hsa-miR-4262 hsa-miR-197-3p hsa-miR-6797-5p
hsa-miR-30b-5p hsa-miR-122-5p hsa-miR-3155a hsa-miR-4516 hsa-miR-155-5p hsa-miR-4524b-3p hsa-miR-3154 hsa-miR-181d-5p

microRNA set: regulation of respiratory gaseous exchange by nervous system process (GO:0002087)
